Organism: Homo sapiens
Source: Enrichr library Rare Diseases AutoRIF Gene Lists
Set type: genes associated with a disease
Resource: https://amp.pharm.mssm.edu/geneshot/

Genes (156):
POR GAN NF1 CD68 CCL21 OPRL1 CD40 MUC5AC CTLA4 CD274 CD7 BRCA1 POLH RAN OLAH ERCC5 CCR7 POLE CCIN CD4 BAX NODAL IL2RG PTGS2 MTOR
CTNNB1 B2M ALK BCL2 GAL COL18A1 BRAF XPA MAGEC1 XPC TKTL1 ABO GNA11 S100A12 HP MAL NES CD163 MAGEA4 KIT ADM MUC4 KDR FADD EIF1AX
CXCR4 SRI HLA-B S100B MYB PALM SDC1 HGF PRAME CDKN2A ERCC3 PTEN C3 PCNA MIB1 ERCC4 CYSLTR2 POMC CASP8 ADA TIMP2 CXCL12 BOLL ECHS1 CD177
PLIN2 MGMT ARC MAGEA1 VEGFD LYVE1 MAGEA3 PAM TF PDPN S100A6 MKI67 HLA-A ABCB5 MUC1 BCR MUC16 PRPH HPD APC CFP PRKDC TTPA WT1 F12
S100A1 ICAM1 PNP ERCC1 FES ERCC2 CSPG4 CREB1 IL2 EGFR MLANA MAF PDCD1 KRAS RREB1 AGA AMT COIL MLH1 PDF MMUT VWF BAD SOX10 RUNX2
SDHD GNAQ NRAS CD44 DDB2 CASP3 CD1A PTPRC CCND1 PGR NQO1 CEACAM5 PDGFRA ATF2 HMGB1 CDKN1A POLI NME1 VIP CTAG1B SF3B1 SACS STH VEGFC MITF
EZH2 BAP1 SLN CDK4 TERT RPE

Gene list: Conjunctival melanoma
